# decreased growth hormone level

Organism: Mus musculus (genes given as human orthologs)
Source: Harmonizome dataset MPO Gene-Phenotype Associations
Set type: phenotype
Association: gene-phenotype associations from phenotyping studies of knockout mice
Measurement: association by various assays depending on phenotype

less than the expected concentration of the hormone that promotes body growth, fat mobilization, and inhibition of glucose utilization (Mammalian Phenotype Ontology, MP_0005136)

Genes (28):
- PAX6 (paired box 6)
- INSM1 (INSM transcriptional repressor 1)
- PCSK1 (proprotein convertase subtilisin/kexin type 1)
- MBD5 (methyl-CpG binding domain protein 5)
- POU1F1 (POU class 1 homeobox 1)
- FGF21 (fibroblast growth factor 21)
- HMX3 (H6 family homeobox 3)
- LHX4 (LIM homeobox 4)
- SOX2 (SRY-box transcription factor 2)
- PROP1 (PROP paired-like homeobox 1)
- RASGRF1 (Ras protein specific guanine nucleotide releasing factor 1)
- LHX3 (LIM homeobox 3)
- MBOAT4 (membrane bound ghrelin O-acyltransferase MBOAT4)
- SOX3 (SRY-box transcription factor 3)
- JUND (JunD proto-oncogene, AP-1 transcription factor subunit)
- BRS3 (bombesin receptor subtype 3)
- EGR1 (early growth response 1)
- SERP1 (stress associated endoplasmic reticulum protein 1)
- GHRH (growth hormone releasing hormone)
- DRD2 (dopamine receptor D2)
- SST (somatostatin)
- GHRHR (growth hormone releasing hormone receptor)
- HMX2 (H6 family homeobox 2)
- STAT3 (signal transducer and activator of transcription 3)
- RIMS2 (regulating synaptic membrane exocytosis 2)
- SOCS2 (suppressor of cytokine signaling 2)
- LATS1 (large tumor suppressor kinase 1)
- IGF1 (insulin like growth factor 1)

Link: http://www.informatics.jax.org/searches/Phat.cgi?id=MP:0005136
